# protein-lipid complex assembly

Organism: Homo sapiens
Source: Gene Ontology annotations
Aspect: biological process
Evidence codes: IMP mutant phenotype

The aggregation, arrangement and bonding together of proteins and lipids to form a protein-lipid complex.

Genes annotated directly (1):
- APOA4 (apolipoprotein A4): involved in, IMP PMID:16159879

Further genes annotated to more specific terms (23):
- SNX9 (sorting nexin 9)
- LPCAT3 (lysophosphatidylcholine acyltransferase 3)
- APOM (apolipoprotein M)
- PRKACB (protein kinase cAMP-activated catalytic subunit beta)
- ZDHHC8 (zDHHC palmitoyltransferase 8)
- APOE (apolipoprotein E)
- ABCA7 (ATP binding cassette subfamily A member 7)
- APOC3 (apolipoprotein C3)
- PRKACA (protein kinase cAMP-activated catalytic subunit alpha)
- APOC1 (apolipoprotein C1)
- SOAT1 (sterol O-acyltransferase 1)
- DGAT1 (diacylglycerol O-acyltransferase 1)
- CIDEB (cell death inducing DFFA like effector b)
- ACSL3 (acyl-CoA synthetase long chain family member 3)
- BIN1 (bridging integrator 1)
- APOA2 (apolipoprotein A2)
- SOAT2 (sterol O-acyltransferase 2)
- MTTP (microsomal triglyceride transfer protein)
- MFSD2A (MFSD2 lysolipid transporter A, lysophospholipid)
- PRKACG (protein kinase cAMP-activated catalytic subunit gamma)
- APOB (apolipoprotein B)
- ABCA1 (ATP binding cassette subfamily A member 1)
- APOA1 (apolipoprotein A1)

Identifier: GO:0065005
Parent terms: is a protein-containing complex assembly; is a protein-lipid complex organization
Child terms with annotated genes: plasma lipoprotein particle assembly (22); lipid tube assembly (2)
